# cytoplasmic exosome (RNase complex) (GO:0000177)

Organism: Drosophila melanogaster
Source: FlyEnrichr library GO Cellular Component 2018
Set type: genes annotated to a Gene Ontology cellular component

Genes (10):
Rrp46, Mtr3, Rrp42, Rrp40, Dis3, Suv3, Rrp4, Rrp45, Ski6, Dis3l2
